Transcription factor: ETV4 (ETS variant transcription factor 4)
Organism: Homo sapiens
Source: TFLink, small- and large-scale evidence (part 1 of 3)

Targets (9052):
RPL15, ATP5F1A, TNRC18, SMG7, ASGR2, MAPK8, FASTKD4, MZF1, ACADM, ARID3B, CUL2, AP1AR, SLC25A21, MED13, GANAB, CCN2, CSRNP1, ANGEL1, FAM50B, CDC42BPG, TMEM52, ITGA6, ZNF233, DPY19L2, RHOBTB3,
KATNB1, CTSD, IL17RA, TIMMDC1, POLI, STAT2, IDS, NR5A1, DZIP3, CYBRD1, HMBOX1, PNISR, FUNDC2, USP30, IL1RN, TSC22D2, SUPT16H, CPSF7, RNF43, LARS1, NLRX1, MTF1, GLE1, CSNK1E, RAD23B,
FRA10AC1, VSTM5, CYP46A1, EEF1A1, ELOVL5, APH1A, IMP3, CS, TBC1D5, NARS1, DDX17, PTPN11, POU2F1, GMPS, ECSIT, ZBTB10, THAP8, STARD4, ACOT13, POGK, MAP2K4, RNF144B, SMAD3, TMCO1, SLC26A2,
MBD6, NME3, ETFBKMT, WBP2, EFCAB12, MAP2K3, NCOA4, NMT2, R3HDM4, FSAF1, WDR1, STEAP1, KIAA0513, ANKRD49, HSP90AA1, PCK2, CEBPZ, PXDC1, ANKAR, GALNT4, LCMT2, DGKA, SERPINA1, NGLY1, HAPLN2,
NPC1L1, ITPKB, BRD8, DNM2, PSMA3, MTBP, MST1, C1RL, SIAH2, HACL2, LLPH, H2BC14, DPH3, RBMS1, DEXI, ZEB1, GLRX3, PRELID2, SEL1L, ZNF146, CHRD, CDR2, PIK3CA, SEPSECS, AXIN2,
CASP9, ARFGEF2, PTAR1, PRDM1, NRDC, LYZ, KLHL38, CUEDC1, CHMP2B, PLA2G4C, UQCR10, BLZF1, TRIM2, SIKE1, RPRD1B, DHTKD1, RPP40, UPF3A, CDK12, ARHGEF2, CRISPLD1, GLYR1, DDX42, CCDC85C, PHC2,
MFAP1, SPRED2, GATM, KRABD4, TMEM45A, PDIA4, PTGR3, ATE1, GPR137, ITPKA, HIBCH, CRTC1, ASCC3, ZHX2, CD200R1, SERPINE1, ANTKMT, RP1, CCDC12, RPL38, AP2A1, VAPB, ZNF273, WAS, PSMF1,
ZNF14, WDR87, ZNF841, WDR43, H2AC11, RENBP, ENO3, MTFR2, OPA1, ANKHD1, SLC35F5, TRAPPC10, TXNL1, SRP19, DPM1, B4GALT2, RPL6, C12orf60, JTB, FYTTD1, HDGF, CLN5, ZNF480, SLC36A1, UTP3,
SHB, BCHE, TRMT1, FLYWCH1, TMEM238, VAMP8, RHBDF1, ZNF44, FUOM, RFLNA, CMC4, SPRYD3, FOXL1, TMC5, NFIB, AFDN, TAF2, DNAL1, PIM3, PDSS1, SDF2, IGLJ6, GTPBP2, SSH3, TOP1MT,
RAB11FIP5, ADGRG3, CCND3, SLC25A42, TOMM70, GCLC, PAK2, BCL2L1, TNPO3, DTL, INTS2, FANCI, SERPINA9, MAT2A, PEAK1, TMEM63A, AMPD3, CCDC50, PGLYRP2, COX17, CMC1, SYNGR2, WDR36, YIPF2, ERP29,
ZNF485, WDR33, LTBP1, SLC3A2, PEX19, SGK3, PKNOX1, HYPK, ERCC3, MBD5, PRRT2, EAF2, TSSK3, BRCC3, ALG3, RPTOR, RPS3A, JRK, PLEKHA2, NR4A2, ASPH, PCDHGB1, ID1, ANXA9, CHML,
ADSS2, NAA16, LYAR, VAMP7, GPX3, RNF123, MTRF1, IL4R, NDE1, PIP5K1B, NCK1, GOLT1A, GSDMB, RAB26, SLC67A2, TMEM229B, CCDC83, EXOC3L1, NFKBIA, RBM39, PLS3, TEAD3, MAFA, DCAF16, HOXD1,
MRPL52, RRAGC, FBXO43, VPS13B, GMFB, IQGAP2, TOR1AIP2, TBC1D23, PON3, WASHC2C, INTS10, MAP3K12, CTDSPL2, PRKACB, NECTIN4, PSMA1, ZNF16, GLB1, ZFR2, CIAO1, CYB561D1, DERL2, TBC1D22B, MRPL18, H3-3A,
TYK2, PIK3R1, SC5D, SPHK2, ZNF684, NUP50, PDE11A, KARS1, MYNN, CNDP2, COBLL1, PIP4P2, ACTR2, NCSTN, JUNB, PIGO, RPP14, MAP3K3, FKBP3, GTF2B, RNMT, GNL3L, MRPL58, ANXA11, P3H4,
SLC25A24, RNF4, ZNF496, CDC40, SH3GLB1, KRT18, SUMF2, RAB5C, CHUK, SIRT5, LTN1, DDX20, ACYP1, STEEP1, ZC3H13, DDX3Y, CA8, KITLG, GBA1, RAB1B, EML6, FAM187A, RC3H1, ZNF19, SMTN,
RNF8, ZXDC, CEP152, MCM5, CCDC28A-AS1, HSPA4, PARS2, SLF2, FBXO36, TOP3A, GMIP, PSMA7, ETF1, POLR2B, RAB14, PRKRA, HAUS6, ZBTB12, GJB1, LRRC24, ZNF830, IGF2R, CLASP1, ANKRD13A, SMIM1,
SEC31A, ZSWIM8, CCDC121, GALE, WASHC3, SCP2, SNF8, TSNAX, FGA, SPATA7, TMEM68, SCAMP5, MPLKIP, RPGR, TMEM161B, PRRG4, CCDC134, TJP2, SHPK, NUDCD1, PTPRG, SLC2A4RG, HMOX2, RPL26, TTC13,
ABCB6, PLXNB1, MED24, AMZ2, ITGB1BP2, TMEM184A, INTS14, RAB31, ZNF266, ZW10, COG7, INPP5K, GCA, PLPBP, MRGBP, GNG3, ARL5B, PRELID3A, NPM3, HNRNPF, SAAL1, SCYL2, UFL1, MAMDC4, PLEKHJ1,
FBXO38, SHC1, C1orf50, INO80, ATP11B, FGFR1OP2, SLC17A7, CDC26, VDR, NGRN, CNTNAP1, IL13RA1, TOB2, STING1, MUS81, RBM12B, TPM1, NKTR, WDFY1, GCN1, ZNF839, RTL10, PRPF6, RAC1, FKSG59,
ERCC6L2, KYAT3, NAXE, BTF3, PCCA, SRSF7, MCU, SLC35B2, MAX, TUBA1C, ZNF641, ZFP41, NDUFA13, UBE2E1, GLIS2, ILK, TREX1, ITGB3BP, PGS1, HSP90AB1, STAT1, DMWD, SAMD4B, FIG4, FOXRED1,
GEMIN6, MLX, PSTPIP1, TNFAIP3, ST6GALNAC6, ARHGAP24, PRR12, UHMK1, MSANTD3, COP1, DPM3, NFE2L1, SIX1, PEPD, TXNDC11, MBNL3, ERGIC3, RPS6KA3, GPN2, TMEM18, PIGS, FZD1, WNK1, RTF2, BST2,
FBXO44, BLTP1, PPP1R21, SNX6, GRK6, GLIPR1L2, XAB2, SHFL, MPHOSPH10, DNAAF19, USP11, FCF1, KCTD20, LYPD3, C13orf46, PLEKHN1, RBMX, COX7A2L, NEK5, CAPNS1, ABCC3, ANKRD40, PLEKHG4, SAT1, CCDC34,
EFCAB7, HSD17B8, ARPC2, TAFA2, FICD, ALDH5A1, MED17, VAMP2, STMP1, TUFM, DPY19L4, HMGN1, EPM2AIP1, PRR11, NOB1, YWHAG, TMEM253, CAMK2B, BSG, ZNF808, CBLC, ZNF175, TGFBR3, EAPP, TBC1D19,
AEN, FSD1L, PSMD6, MADCAM1, ASL, CEP295, VPS11, TENT2, ARL6IP4, ORC3, MAP1B, PAK4, GPT, NEO1, BRWD1, UHRF2, FMO4, ENTPD6, MAP3K8, TMLHE, CBX3, BOD1L1, RPL18, GDE1, ATXN7L1,
NUP43, ACP1, TRIM27, TMEM234, TSLIG3A, EIF2AK4, ACAD8, CBX2, RPS9, HSPA5, G3BP1, CEP131, TM4SF1, GPSM3, UNC50, AKAP7, HK2, MRPL17, VPS28, PTGDR2, PCF11, MTHFR, APPBP2, HAVCR2, EBAG9,
KYAT1, UBR1, RAE1, BRI3BP, ETS1, DEGS2, ZSWIM3, TLE6, FANK1, CARD8, TEPSIN, PCMTD2, ZNF846, ODAD1, IFI35, MBD4, JMJD6, ATG7, CAPRIN2, ELP1, EIF2S2, TRIP13, TXNRD1, TDRD3, ZNF224,
PPME1, TIMM9, MFSD6, SLC37A2, HGH1, CETN3, NRG3, TIGD2, TAF5, LAMC2, IFT20, SYT11, GUK1, CPSF4, LSM14B, HEXIM1, SLC2A9, ERG28, ETFDH, NT5C, MASTL, MRPS30, APEX1, ANKS1A, TMEM120B,
DRAM2, PICK1, GINS1, ARMH1, NLE1, WDR25, FANCE, RAD50, VPS9D1, ARSG, ABCD3, STX1A, H2BC3, ZFAND3, ZDHHC24, CLVS1, IMPDH2, RBPJL, ADCK5, TBX3, SDSL, ARHGAP4, THRAP3, SLC44A1, SIGMAR1,
WFDC3, GALNT10, CDC6, FBXL3, STRN, PAXIP1, ITIH1, PRPF31, ZFP1, ADAM17, NCBP1, WDR5B, MKLN1, TRMT112, TMEM258, FAM91A1, RSPO2, SH3TC1, ESD, MCM3, CAAP1, SLC60A2, RAPGEF5, GRAMD1A, RPN1,
ZNF724, COQ6, NCOA2, CDCP2, SMARCE1, C2CD5, RCL1, FAM149B1, MED9, PCNA, NUTM1, NFU1, SLBP, CARS1, GRHL1, CHCHD4, OXSM, ARHGDIA, RPL13, MYLK3, SKI, EEF1AKMT4, CLYBL, LETM1, ATOSB,
H6PD, SPIDR, POR, ZGPAT, TIMM23, RPUSD2, SIRT4, CTDSP2, PRKACA, NDUFAF3, GSK3A, EML2, ABHD18, CFAP144, FSCN1, USP24, THAP2, VARS1, DLG4, TTI2, GJC3, GNG4, TET1, UBL7, RGS20,
RAB11A, SARDH, CPEB3, LDHA, DAGLB, SHH, TANGO6, SAP30L, ZNF551, PON2, GGA1, PGRMC2, CHID1, ASF1B, GPR137C, RAG1, PRKCH, RALA, TRMT13, NDUFC1, SNRPA, RALGAPA1, MANEA, ZNF165, MIGA1,
MAP3K6, OST4, CA5A, SUPT5H, GRTP1, EBPL, DNAAF5, CFAP210, EMC8, CDK11B, EXOSC5, RPS18, ASGR1, TOMM5, CNIH3, PTTG1IP, DMTF1, VAMP1, POGZ, ITM2B, PGM2, ZNF232, SLC39A10, TNFRSF1A, HBP1,
MAP3K7CL, COL9A2, SCAND1, PTCD2, USP9Y, RBM8A, SPTY2D1, ZNF517, SSH2, HYAL2, NPRL3, GCFC2, FKBP10, CFAP57, KCNG3, IMP4, ACOT7, IFT22, PRKDC, RC3H2, ARFGAP2, PTGES2, LIN28B, KANSL3, CKLF-CMTM1,
SAFB, CDIN1, SPOUT1, GMEB2, LEMD1, IRX3, GOT1, SZT2, ZNF317, GFUS, ZNF540, ZCCHC24, UBXN6, PCLAF, TANC2, IGLV3-22, ZNF569, PRC1, AP3S1, MKNK2, USP28, CHKA, SYAP1, NTHL1, GVQW3,
DYM, RFFL, MRPL20, METAP2, ZC3H8, MINDY2, UBQLN4, ZFTRAF1, TMEM183A, KDELR3, SUGCT, MYBL1, SLC26A11, CHAMP1, GDPGP1, AMER1, FNBP4, SRRM5, COTL1, CNTRL, CHAC1, PUSL1, RPS25, HTT, TMEM208,
PUF60, MRPS23, ZNF439, RNF130, FAM222B, ZFHX2, GTPBP8, DGUOK, TRDV3, TRAF4, SYDE2, ODAD4, ANXA4, FH, CAB39L, TBL1X, DNAI1, NCOA6, TMCC1, SCLY, SNRPD3, SLC35B3, FAM76A, H1-5, EIF4G1,
NADK2, PIBF1, LRRC47, SNAPC2, RBM27, CADM1, ELL2, CTIF, HES7, NDUFV2, RABGAP1L, FIS1, DNAJC11, TSLIG2, PRAC2, SERPINB7, MYL5, EIF5B, CEP20, CAPS2, GLMP, WIPI2, MANEAL, PPP1CB, ESYT3,
ZNF250, SACK1H, THBS1, MTG2, PSMB7, MIEF1, TRAK1, SNX10, TGFBRAP1, HSPE1-MOB4, SINHCAF, CLBA1, CPNE3, CTNNA1, SNAP29, SYMPK, UNC93B1, PRRC2B, ATP6V0B, SREBF1, SOCS2, LONRF1, BICD2, SFT2D2, ERVK3-1,
WWTR1, DNAJC2, MRPL40, PDLIM5, DCP2, FTSJ3, TMEM175, OTUD1, BFAR, KHDRBS3, PSMC2, YPEL2, CIROP, BTAF1, ANKRD16, GGT6, TJAP1, MYCBP2, GOLPH3L, BTG4, NFKBIL1, SENP1, PTPN23, PRKAG1, CYTH1,
SHANK2, IL5, YTHDF3, HPGD, UBE2F-SCLY, PPIL4, INTS13, SLC31A1, SLC2A10, MTHFS, MMADHC, MAP3K7, LYPLAL1, NDUFS8, E2F4, RDH14, SREBF2, INTS9, NDUFB7, PLCL1, CRIP2, RPL3L, MND1, MPG, ZC3H14,
CPSF3, ATF3, NEDD8, IVD, GNA12, DBT, ZNF219, TRAPPC6A, SRP54, AP3S2, CCDC125, NME7, SURF2, ARHGEF38, CLMN, OGFOD1, TMEM87A, PSMD4, CIRBP, ZMIZ2, RAPH1, CFD, FBXL19, HAGH, CYCS,
MEN1, STK38, CCDC25, ACBD3, KLF4, MEF2D, MED11, WDR73, ALKBH7, ABRAXAS2, PLCG2, ABCC4, RINT1, JAGN1, ARHGEF40, CCDC142, STXBP1, ADAM9, KDELR2, IGF2BP3, GSKIP, USP3, TSPAN4, TIGD5, ZNF518A,
PPFIA1, LEPROT, ENTREP3, U2SURP, PITPNB, TBCC, RPS6, GLMN, EDF1, EZR, KDM6B, ACAD11, SEMA3G, CCAR2, SYCE3, TRUB2, ELMOD2, METTL18, GALNT6, FLT3LG, PXMP2, PLEKHA3, TBC1D32, ZBTB4, TMEM50B,
MIEN1, NR1D1, SHOC2, RMND5B, FMO5, MAP4K3, SUV39H1, RSPH14, PTS, PTGR1, IGSF3, TENT4A, ITPRIP, ZNF48, PTGER4, ZNF425, KIF2A, SMIM10L1, UNC5CL, DDX10, MOB1A, SEPTIN8, PAAT, CCDC15, CNKSR1,
POLR2C, DUT, NKPD1, TAS1R1, OTUD4, PARG, HTR2A, ATF2, GTF2I, YRDC, AKT1S1, TSTD1, KHK, RNASET2, DSTYK, POLDIP3, ORC4, ZNF274, CLPX, RAD21, TMEM167A, MOCS2, RNF149, GTF2A1, NDUFA10,
SYBU, PLEKHG2, DCAKD, RNF141, ATP6V1D, ZBED6, SIGLEC15, RNF185, TRIM65, ZNF235, CEACAM1, RBL1, TSPAN13, FKBP1A, DAZAP2, UBE2B, SEC61G, PACSIN2, SLC5A2, NCOR1, MRPS28, ZNF449, RAB40B, RANBP2, RPL18A,
TNS1, MOB3C, TRIM3, WIPF2, BBS12, CD164, NUDT9, ZBTB49, STXBP3, RNF115, TTK, MBD3, KLHL42, BRIX1, DAAM1, PCNX4, TMEM184C, SRSF9, FAM193A, SPRED1, DLC1, SPTLC1, VPS33B, NKIRAS1, NUF2,
WHR1, ZNF746, WRNIP1, CARHSP1, SELENBP1, ZNF605, CCDC28A, NUDCD2, EIF4G3, PSTK, PHTF2, SIL1, AGGF1, DCLRE1B, PEF1, CYP4F11, S100A11, ZBTB26, ADPRHL1, TTBK1, IPPK, MAGOH, PGD, STX16, SPTSSB,
SDHC, RBM14, FOXQ1, PDRG1, SLC61A1, OAS2, ZMYND8, SMC6, POLA1, NDFIP2, GPALPP1, TGIF1, COPZ2, ADSS1, LRSAM1, TECPR2, ATM, ARHGEF25, SNU13, ATF7, PRMT9, PBRM1, LACTB2, CXCL16, NET1,
MTHFD1L, DDA1, ADGRV1, RBM34, SFT2D1, CDKN2AIP, B3GALNT2, RIOK3, VEZT, TRIM29, UPF2, TRMT10A, CEMP1, CXCL8, TSPAN6, S100P, APOF, AKAP17A, MYDGF, CANT1, IARS2, STK16, BHLHA9, GLRX5, AP3B2,
MYO10, APOO, XRCC4, SERPINA10, AGAP3, LMF2, SLC25A15, RPL5, FBF1, TRAF6, LYN, CCDC148, RMDN3, HPS1, IPO4, CIC, TFPT, SORBS1, MOGAT2, USP15, PLEKHM1, HIF1AN, PSME3IP1, SNX16, ITPR2,
AUNIP, TYW2, EGLN2, ZNF721, RAB21, H2AC4, SPATA24, ZNF566, MARCHF5, CTSC, HNRNPA0, ZNF451, BRSK1, GMPPA, ZNF524, MTMR14, ARMCX5, METTL17, WDSUB1, EYS, SMIM26, SRM, HSPB1, AP1G2, WASHC4,
OMA1, FRAS1, LEMD3, RTEL1, MRPL33, SETD2, PFDN6, FBLIM1, UBE2G1, MACROD1, TRIM24, PPP1R37, R3HDM2, RNF31, NAF1, GSDMD, IL6R, ADGRA3, PIGN, STRAP, KDM4A, VPS25, BUD31, TPGS1, PTGS1,
GJB2, PSMD9, ZCWPW1, TMEM126B, EPHX1, DCAF6, PKIB, CLDND2, TNFAIP2, NUMB, SERPINH1, EPHA2, IGFBP1, HNRNPUL1, DRG2, FBXL5, CD63, PHKA2, VMO1, TMED1, GTF3C5, RAB18, RABGEF1, AHCY, ZNF827,
CYP4V2, YAE1, RDH13, AFF1, CLIC3, UBE2R2, CUTA, C6orf52, RUNDC1, MCM7, EDRF1, SNW1, C6orf132, TSKU, MRPL54, SELENOW, STRBP, NAE1, DST, CDKN1A, SIRT6, VPS53, TSC22D4, SYT8, RAB3GAP1,
NT5M, HSD11B1L, FCHO1, PTDSS2, RPSA, UTRN, UBP1, STX10, EIF2AK3, KTI12, HELB, RNF14, LAMA5, CC2D1B, IRF2BPL, VIRMA, SIX5, TBCB, ESYT2, CALU, ZNF628, PIM2, DNAJC4, TMEM67, SPRYD7,
NOD1, C8orf33, FGD4, S100A9, DPYSL2, MTA1, PDZD8, RRP7A, GATA6, CDK9, COA7, TIPRL, PDCD11, HR, BTBD2, SETD4, SUGP2, SDR39U1, SLC20A1, PRPSAP1, PPM1D, TOPORS, CYSTM1, TERF1, TMOD3,
CAPG, NOC2L, SETD7, CCNC, CLCN6, PPM1F, KLF11, ITIH3, PACS1, CDK5RAP1, MTHFD2, EFHC1, NDUFS4, GPS2, CENPP, SLC31A2, FXYD5, CHMP6, POLR2K, RAB11FIP3, HYAL3, LHFPL2, FAAP100, GTF2H1, TET3,
PRR15, GALK1, VMA21, REX1BD, LIN7C, RRP36, PEBP1, PIGG, ZNF394, SSU72, CSTPP1, CDC37, SFT2D3, RABGGTB, RGMB, DOP1A, TWF1, NDUFS6, ZNF584, CCDC18, FBXO7, CDKAL1, RIPK2, CFAP36, MAFB,
FRG1, HEY1, GAK, C4orf46, BRINP2, SLC30A9, SLC17A9, POLD3, BRD7, PHYH, CHMP1B, KNL1, ALKBH2, COX7B, NSUN2, MIGA2, RNF20, MB, CEP104, CHST12, FKTN, ATXN1, EXOC3L4, NOC3L, ARRDC5,
TINAG, FUBP3, BAP18, DNAJC16, CDADC1, NR2C1, PC, ABTB3, DNALI1, LAMTOR3, SLC27A5, PLD1, DIAPH1, SKA2, CASP4, ZC3H15, ALOXE3, GALNT7, LIMA1, OGG1, CIBAR1, ISM2, DBF4, APOM, MTX2,
MPIG6B, CEP192, SUGT1, RPS27, BFSP1, PHLDA2, N4BP1, RANBP1, TXNL4B, PPARD, POLR3F, ALKBH3, SH2B3, RBBP4, DOP1B, REXO4, BBS10, MYO15B, C2orf81, HNRNPUL2, ARHGAP1, PRSS22, PSAT1, C11orf71, BRCA1,
CCNK, TMEM216, DDAH2, TMEM223, RPLP1, DOCK6, BORA, CAB39, PRR36, LRP2BP, HARBI1, DCP1A, CHCHD7, CRABP2, SPRING, MCM4, ZNF322, MYH9, CLTC, BRMS1, MAP9, MEIS1, PDCL3, ZDHHC2, NDUFAB1,
SPPL2A, TRIB1, FOXN3, C4BPA, ATP6V1G2-DDX39B, SFMBT2, PI4KB, LYRM1, LRIF1, ITGB1, EMC6, CPT2, B9D2, SNRPC, CLIC1, CHMP4A, TXNDC9, NUDT12, AGTR2, PLK4, TLK2, RABEP2, METAP1, TGDS, C17orf100,
ANKFN1, ZNF331, SLC39A3, TNPO2, ARHGAP42, MAGEF1, AP4M1, AXIN1, ANAPC10, HOMER2, LDAH, SLC6A6, CMTM3, RCHY1, EXTL2, ZNF850, APPL1, MTMR12, AMN1, AARS2, MRPS22, FLOT1, EIF2B4, CCT5, NDUFB3,
PFDN5, RAB40C, UBXN8, PPIE, IKBKG, TRMT44, DTX4, USP10, AHSA2P, PDZD9, FAM133B, FBXL6, ZNF20, NIPSNAP1, ZNF782, SLC27A4, PUM3, EIF4EBP1, SMCO4, RPUSD3, QRSL1, PDCL, INTS1, ECE1, COPA,
TWNK, FKBP4, SASH1, PLEKHA5, M6PR, PROSER2, DYNLRB2, KLHDC7A, DHX38, USP2, REL, TMCO4, RAB7A, MTG1, RABL6, CCL16, TFRC, HOXC13, RPL11, CTDSP1, ZNF587B, PSMC1, FAF2, TMEM87B, GSPT1,
MSRB3, C22orf39, IL6ST, ANXA7, HMGA2, FBXO21, COMT, HTATIP2, DECR1, PRDM10, ETNK2, STK11IP, SPATA2, INTS4, SRFBP1, STT3B, SLC1A4, FAM162A, SLC22A4, SP100, TRPM4, CDC20, AVIL, TMEM43, WWP2,
PHACTR1, BTG1, KIAA0753, WDR74, ZNF700, ZNF318, AFP, TXNIP, SUPT20H, UFD1, H1-10, AMN, PLAA, NDUFS5, LMBRD2, PEX1, KAZALD1, CFL1, PSMD5, SH3PXD2A, DDB1, RASAL2, EPC2, UTP23, TTPAL,
KCNIP2, ZNF836, AMDHD1, ATP5MC1, FOLR3, AP5S1, APOA1, HFE, MXRA8, TCF3, NUP160, DCAF17, TIGD1, JMJD1C, SQSTM1, E2F6, CDC45, TIPIN, S100A10, TSFM, POLR1B, CCDC59, DPM2, LGALS1, SRBD1,
PPP1CC, PHC1, RBM4B, DHX30, RHOC, ILF3, ZBTB7B, DUSP12, TCAIM, SAMD10, MSH4, KRCC1, TMEM256-PLSCR3, SETD6, HAT1, MIB1, PIGQ, OTUD5, SGPL1, KIFC3, LDLRAD4, ATAD3C, MMP11, RPL36A, METTL2B,
EIF6, WDR35, NUBPL, ATP6AP1L, UTP20, KCNMB3, DSP, LAS1L, POLR1D, RPL31, UBXN7, PLEKHF1, SFI1, TMED4, SPNS1, LRP3, ACTR1B, URB2, NDUFA7, AMOTL2, ZNF853, ACP6, GNAQ, WDR26, AASDH,
RANGRF, QNG1, ELP3, RMP64, C16orf95, MKRN1, PSMG3, PLXND1, RHOB, OBSL1, PFN2, ZNF800, GPCPD1, CPSF1, DCAF8, TUBGCP6, GABPA, EXOSC10, TPRN, LRRC2, SPATA6, EEF1AKMT2, RAB17, NINJ1, ZNF597,
HIGD2A, CNIH1, SMAD6, SGPP1, NDUFA12, VARS2, WASHC2A, CBX4, RPS11, ZNF443, KMO, OCEL1, SEC16A, LSM8, NSA2, SMIM8, AGTR1, INTS5, DNAH6, SEC24A, TNKS2, FERRY3, PFKM, RNF145, RUBCN,
MTPN, LMNA, BAG5, NFX1, STIP1, SPINT2, EBI3, GART, LRMDA, MRPS35, KIF11, AP4B1, ERLIN2, ATAD2, SLC71A1, ZNF750, BICDL2, DDIT4, LSM1, AKAP6, LNX2, TSTD2, CAMK2N1, RPL23A, POLR3B,
PLEKHA8, SEC14L1, ZNF121, GIPC2, CCDC51, SAR1B, ACAA2, CDIPT, NAT10, TARS2, MUC1, THUMPD3, ZMPSTE24, ZBTB33, CLPP, STEAP3, GMNN, FAM227A, RPN2, RBM33, DISC1, FNBP1, SLC25A3, ZNF440, RNF135,
MIOS, LRRC61, CHCHD3, ITGAV, TMEM209, TEX30, KCNH3, SACK1E, SLC38A1, TGS1, GPAT3, SYNCRIP, KAT6A, TM4SF5, ZNF570, LAMP1, FZD5, INAFM2, RAB2B, PDIA6, RPL37A, HSPE1, ZNF436, PPP1R2, ZHX1-C8orf76,
PARP1, MPHOSPH6, CCNE1, TMEM127, IRF9, THAP7, DHRS7B, MIA2, TBC1D9B, IVL, ACSM5, TLK1, CEBPE, CHORDC1, EPHA1, VPS4B, ZNF398, MOSPD3, FTH1, DGAT1, GORASP2, ETV4, HJURP, TTC21A, RBM22,
ALDOC, FASTK, BZW2, CERS4, APOE, NR2F6, PLCD1, ISG20, APAF1, PTGS2, ARMCX6, RPL36AL, COX19, IPO5, RGN, ARMH3, CENPA, CSDE1, CNOT12, CDK16, IL10RB, POC5, ASMTL, ATP2B4, CHM,
DEMA1, PRDX5, GFM1, BCAM, DDX3X, WDR81, JMJD8, SREK1IP1, HSPA14, NAA80, SUN3, CPQ, XRCC2, NDUFAF8, CSGALNACT1, ERLEC1, SPOP, PNKD, PREP, ORC6, PTEN, AZI2, ZNF141, TNNI2, OGFOD2,
SRSF5, BROX, FPR1, RERE, PUM2, HECTD2, RFNG, NUP155, MAP3K13, AP1S2, KDM5A, RPL35, ANO5, NPHP1, TRAF3IP2, BANP, VPS8, MAPK7, AP2A2, THAP11, SURF1, KIAA2013, UQCC1, TMEM41B, RTN4,
RABL2B, PIWIL2, RIOK2, ZCCHC8, PRRG1, FAM13C, RAB27A, STK38L, SOWAHD, ANKRD10, AGTPBP1, PTCD1, MICOS10-NBL1, CLPTM1L, NF1, COPS6, AIFM3, PHGDH, HNRNPL, ITGB8, PEX7, COMMD2, COL9A3, CSAD, NPAS4,
EIF2A, TBC1D31, CSE1L, SLC12A2, NRP2, FRAT2, KIAA1143, POU2F3, INHA, TBKBP1, INTS12, PHTF1, CCDC88B, GPBP1L1, NDUFV1, LZTS2, PPFIBP2, KIF6, ARFGAP1, C2, PHC3, RSAD1, CIAO2A, CHD6, PRCC,
PSMD10, OFD1, PRMT3, MTRF1L, ZNF512, SFN, TAX1BP1, STIM2, S100A6, TSLIG3C, ELOVL7, SAA4, ACOT6, SUSD2, POLR3GL, MTREX, STPG1, CCDC85B, CPD, UBOX5, ADGRE5, NDRG2, PIGW, ZNF490, ALKBH4,
NFKB1, TOP1, INPPL1, PAFAH2, UBE2M, UBLCP1, PCDHB2, MCM2, FOXK2, ZBTB5, TRPM2, OSBPL3, FAM20B, TTYH3, GTF2H4, HSDL2, SFPQ, GNL1, ARL2BP, TXNDC17, ERV3-1, CLPTM1, MSTO1, TMPRSS2, RMND1,
PHF21A, ICE1, ZNF91, THAP4, SLC12A6, CTNND1, RUNX1, SEH1L, CEP164, RNF151, ICA1L, B4GALT4, RAB6A, MFN1, TMEM53, RRS1, OVOL2, CCDC6, NNT, CYBA, HTRA2, UPP1, ZBTB34, CAPN11, ITPRID2,
ZNF133, PLS1, INPP5E, NEMF, EOLA2, SLC38A12, SNRPB2, NDUFC2, LAMB1, TMC1, ZFAND6, ZNF276, SFSWAP, SLCO4A1, LYPLA1, IGDCC3, ZNF813, HERC4, PRAME, HAUS4, NGEF, CFAP54, SPIN2B, TTLL13, TAF1C,
ZBTB11, RBBP5, SAMD14, MMP16, HNMT, GOT2, RLF, CLU, NUP214, DBNDD1, FOXA1, EIF3G, VWA1, ALDH7A1, PPFIA3, POLR2H, ZSCAN12, ABAT, B3GALT6, SMARCD2, XPO5, PLG, SOWAHB, KANK2, VPS35L,
MINDY3, SLC38A6, REST, GATB, DNTTIP1, ARL4D, MAGI1, ZMIZ1, ACAT2, PPP1R1B, ACVR2A, ICAM4, SLC48A1, UBE2L5, CCNG2, PTER, GDF5, VMAC, SNUPN, DBR1, SHLD1, FBXL13, STXBP5, LASP1, MORC2,
KDM5B, KLHDC2, ZNF473, C12orf57, COA4, PTRH1, ABCF3, BTBD6, NDUFA1, FRMD6, PRKD2, ZNF418, SLIRP, EIF3A, SETDB1, NCAPH2, JOSD2, FAAH, BYSL, MCRS1, DKK1, FBXO22, LPCAT3, ZNF672, POT1,
GM2A, PEX5, SMIM19, P2RX4, POLR1H, GFM2, ARHGAP28, TLN1, RBM18, PRELID3B, CMPK1, DENND4C, ELP2, ASPHD1, SETD1A, CDK17, TRMT61B, RNASE8, HNF4G, CHPF, HMGA1, DNAJB9, DNAJC24, CERK, VPS26B,
TMA16, CPE, NDUFAF5, SMARCA4, LMCD1, PPM1H, TADA3, POLN, DVL1, HILPDA, ZNF581, CAPZA2, INHBE, CERT1, ZNF347, C2orf76, MYO9A, NKIRAS2, NIPAL3, BIVM-ERCC5, SP4, POLD2, TLCD5, PHLDB1, TMEM134,
KLHL28, ITGB2, A1BG, EMC2, TAFAZZIN, SCFD1, FAM174A, TNFSF9, NBPF3, ARPC1A, PHYKPL, SMC3, GUSB, LARP7, WEE1, CLNS1A, STX12, RANBP10, DOLK, ERCC4, EMC7, YIPF5, DGKD, TNFRSF10D, TMEM140,
ZNF555, EMSY, PSMC3, ZDHHC5, MYBPC1, ZNF280C, TRA2A, UGGT1, PMM1, KIAA1191, RMC1, RO60, MYOF, RPL13A, ARHGEF28, DNAAF10, MRM3, ISCU, UBAP2L, ERMP1, MUTYH, PHF11, LACC1, MAPK6, KRT10,
MAML2, NDUFA2, PLOD3, CEP57, LRRC28, FBXL8, KIF16B, FOSL1, SMIM15, KLHL22, NAB2, CDCA7, BIRC2, DCPH1, MIPEP, QTRT1, HHATL, H2BC15, IL11RA, SPTBN1, HPD, NFS1, GRIPAP1, GRB2, XXYLT1,
EEF2K, ZNF576, UNC13D, EIF5A, BNIP1, ZNF77, MTNAP1, PARL, CARF, NDEL1, AP3M2, PIP4K2C, CFDP1, KLK6, GFER, TUBA4A, ATG16L1, CFAP58, XIRP2, PIGB, LARP1, DTX3L, ATP6V0D1, LRRC4C, MED31,
H2AC21, POFUT3, RSL24D1, IER5L, DISP1, RNF126, SLC7A6, FAM168B, SEC23IP, BAIAP3, LGR5, DCLRE1A, MIA3, HLA-DMA, SIPA1, LCN12, SLFN13, SLC2A14, MKS1, RPL3, PRAF2, ZNF675, EDC4, CENPN, HAX1,
BRD3OS, CNTD1, CFAP61, SHISA5, ZNF264, CREB5, RHOH, GATAD2B, MCAT, ATRIP, SPPL3, ANAPC4, DGKG, HERPUD2, TTC7A, KMT2B, IRF2, C12orf76, LMTK3, ARHGAP19, CCDC22, ATP5MF-PTCD1, ZNF644, NTMT1, INTS6,
ATG4B, CARINH, PPP1R3G, SPCS1, TMEM70, MYO9B, SKIC2, ARID4A, NAGLU, FAXC, KPNA5, PDZK1, CXorf58, BOLA1, PKN2, XKR9, UBE2W, PECAM1, MYRFL, RESF1, ZNF184, RBM17, SLC6A14, NBPF11, RASSF7,
SLC6A12, ENO1, WDR62, TOP3B, SENP3, KPNA3, KCNB1, TNIP1, PDS5A, NOP9, RNF167, MKRN2, GRK4, FAM114A2, THAP12, PIDD1, ZNF622, EIF4E3, ZNF740, CAMKK2, CD72, DTD2, MRPL55, DOCK8, C6orf136,
EXOG, STK4, BAALC, LYSMD4, SLC25A29, BLTP3A, STX19, ZC3H4, KDM1A, H2AC7, MARCHF6, VLDLR, RBBP9, RPL36, BTRC, BCKDHA, VCPIP1, TAGLN2, RPL39, GAN, RPL23, ATP13A4, THSD4, DYRK1A, NFYA,
MISP3, DNM1, NDUFS7, ITGA7, KRT15, KREMEN2, CCNDBP1, ARFIP1, SLC29A1, PDE4C, DDX21, NDUFA11, KDM1B, GPATCH11, CCDC88C, CDK11A, SMC5, C12orf43, USP36, RALB, ACSF3, DNAJA3, MRPL3, FHIP1A, RAB8B,
ZBTB14, GLT8D2, MTRFR, NFIL3, SRSF2, EFHB, IKBIP, PSMC6, EPHB4, GYG1, TCF25, ASCC2, ZNF217, ETV3, DESI2, PSME4, KLHL9, MAPKAPK3, STARD10, RNF7, CACNA2D4, SH3YL1, MSMP, PAFAH1B2, ELAC1,
MNAT1, SEMA3C, PXT1, GTF2A2, ZNF594, MMP12, LSM5, ARF6, CNBP, CLN6, HAS3, CATSPERG, ID3, PARP3, ADCK1, ABCA2, SECISBP2, CITED4, STAM2, TFB1M, GGH, NAV1, MIB2, SBK1, IMPDH1,
NFKBIE, DDX46, MYH10, MAP4, KDF1, RHOT2, C19orf25, TMEM138, PIP4K2B, SLX9, DR1, PLCB1, CAST, EPS8, TIGD6, GTPBP3, SDHAF2, LIMS2, APOL1, NPAS2, NPAT, EDEM2, CFAP69, PIGY, CASD1,
PDE4A, ZFP36L2, AHI1, MAPK14, CNPY3, ADAMTSL4, NEK7, ANKRD13D, CTNS, ST3GAL6, DHPS, ZSCAN21, DICER1, CCT6B, PIGM, NFKBIZ, C5, CDCA8, ATG101, GRK5, FIP1L1, AGPAT5, TAOK3, OSER1, MSRB1,
ULK4, ACVR1, GPC6, HYKK, PGK1, HOXA9, AKIRIN1, EIF2D, UEVLD, PTPA, ATL2, ZNF212, FAN1, SLC34A1, GCDH, BNIP2, FBXW11, TBCD, EEF2KMT, ROBO3, ZNRD2, CBR1, TJP1, MARK2, UBAP2,
NARS2, ALS2, BTBD1, UBE2Q1, RDM1, SPICE1, ACOX2, SPAG8, DENND6B, UTP18, RFX4, PDE3B, ENPP4, ADAR, DEPDC5, STOM, KCNK13, GTPBP4, ADHFE1, ADAMTS5, NTPCR, PPP6R3, PAPSS1, BBS4, ZFP62,
IREB2, SLC35G1, CRISPLD2, ANKRD18A, LIAS, TMEM267, C1orf232, NCOA3, SRD5A1, CBX1, ASH2L, ZFP2, RIGI, ATAD5, UNC45A, GTF3C3, BIRC3, ADARB1, THOP1, OSBPL8, TIPE1, OCLN, ZNF268, WDR54, EIF5,
GSTO2, PYCR2, ZNF562, ALG10, INAFM1, DDX27, PKMYT1, CX3CL1, TSR2, TNRC6A, ZNF33B, NDUFA9, PEDS1-UBE2V1, SETD9, ESF1, SH3GL1, H2BC12, ZNF626, MTRR, RPL37, TRAPPC14, EIF2B1, TRIM16L, PUS1, TEN1,
COPS5, COX14, WDR89, TUBG2, ZNF547, LENG1, COG6, GMDS, CCT8, MLPH, L3MBTL2, NID1, SAMTOR, UGP2, MDP1, TIMCC, THRB, IKZF4, FBXO48, NSG2, GMEB1, SIPA1L3, MYLIP, TRIM23, AJM1,
ZBTB25, ZDHHC7, MMAA, HARS2, RPS27A, DIP2B, ARPC4-TTLL3, HDDC2, NSD3, DHFR, SKP2, MED19, INTS15, ZBTB1, SLC6A4, PGAM1, KCNMA1, SWT1, YLPM1, SRPK1, LTA4H, TMC4, TMEM150A, SNRNP40, DCAF11,
LIMD2, PPP2R5E, C2orf42, TMEM254, KLRG1, CHI3L2, VPS26C, ZCCHC2, UBXN2B, RRM1, KANSL1, TGOLN2, CERS5, RPL9, POLR2L, ALAD, METTL25, RIT1, JUND, KRTAP3-1, RSF1, KIFC1, ZBED4, USP54, PJVK,
AGL, CCDC106, LRTOMT, KRT4, EFR3B, GTPBP1, SURF4, PMS2, VEPH1, SMIM12, STT3A, CLHC1, RPA2, MRPL1, NSUN5, FRAT1, ATPSCKMT, SMPD3, SORBS3, UQCRH, SDK1, CD55, NAGS, DOK4, CUEDC2,
RUFY3, SLC25A30, SERINC1, METTL13, OXNAD1, VCPKMT, CDK13, ESCO1, PAQR4, PIGV, NDUFB4, PALS1, ANKRD34A, HELZ, DGCR8, CLK1, TEC, SLC25A53, ELK3, IKBKB, WWOX, ZNF304, ARMC7, CASTOR1, LRP5L,
INSIG2, EEF2, KRT19, PTPDC1, DUSP19, GSR, H2AC12, C15orf40, PABPC1L, ITSN1, UBQLN2, NOL3, IQANK1, STMN3, BTG2, CATSPER1, RAB4B, UTP14A, PTBP3, VPS13A, HCFC1, CCDC149, ZKSCAN3, GINS3, ZBTB35,
TRAPPC1, CASP7, USP38, POLL, CLDN6, SLC1A5, RBM10, TIMM8A, NAT8, ZBED8, PSMA2, TUBD1, SCN4B, GRAMD4, RFXANK, RAB11FIP4, ABCC2, EEIG1, ABCC1, SMPD1, PNKP, ZNF410, EXD1, CIPC, ZNF543,
SLC25A1, ARL8B, FAM168A, ZNF736, HES1, STARD7, SLC35G6, DEF6, NPL, CNRIP1, C16orf86, TCP11L2, MAGED2, MIF4GD, STRN3, CHD2, CEP70, HECTD4, COQ9, TMEM37, CCZ1, ZNF770, MRPL27, KCTD18, SELL,
TP53BP1, ASCC1, ZNF709, AKR1B1, HSPBP1, TSPAN17, ZNF35, KIAA0040, GPAT4, ROBO1, MFN2, OPRL1, PROSER3, DDX24, NUDT19, CNST, ACO2, SCAF1, PSMB3, ATIC, C2CD3, MAN1C1, WWP1, SUPT7L, SPECC1,
LSR, TNFRSF10A, TM7SF3, CPT1A, CCDC117, BATF3, SYS1, SYNJ1, RAP1GAP, CDC37L1, USP45, RIF1, FLAD1, HPN, PIK3R2, IL13, IL17RB, FAS, BAD, TRAPPC12, ATP6V1E2, RFESD, C5orf22, TSN, RFX3
